regulation of platelet activation (GO:0010543)
Mus musculus, miEAA, GO Annotations indirect mature

microRNAs (17):
mmu-miR-124-3p mmu-miR-380-5p mmu-miR-136-5p mmu-miR-338-5p mmu-miR-297c-5p mmu-miR-546 mmu-miR-181a-5p mmu-miR-669f-3p mmu-miR-15a-5p mmu-miR-24-3p mmu-miR-381-3p mmu-miR-26a-5p mmu-miR-297a-5p mmu-miR-297b-5p mmu-miR-694 mmu-miR-3066-5p mmu-miR-539-3p
